Organism: Saccharomyces cerevisiae S288C
Source: Alliance of Genome Resources disease annotations
Evidence codes: IEA electronic annotation

Associated genes (1):
- GEF1 (Gef1p): implicated via orthology, IEA based on CLCN5 (Hsa)

Disease: X-linked nephrolithiasis type I
A renal tubular transport disease characterized by proximal renal tubular reabsorptive failure, hypercalciuria, nephrolithiasis, and renal insufficiency with absence of rickets that has material basis in hemizygous or homozygous mutation in the CLCN5 gene on chromosome Xp11.23.
Identifier: DOID:0111798
Synonyms: Nephrolithiasis 1; NEPHROLITHIASIS, X-LINKED RECESSIVE; Nephrolithiasis, X-Linked Recessive, Type 1; NPHL1; Urolithiasis, X-Linked Recessive, Type 1; X-linked nephrolithiasis with renal failure
Parent terms: is a X-linked recessive disease; is a calcium oxalate nephrolithiasis; is a kidney failure; is a renal tubular transport disease
